# ornithine decarboxylase activity

Organism: Gallus gallus
Source: Gene Ontology annotations
Aspect: molecular function
Evidence codes: IBA biological aspect of ancestor; IEA electronic annotation; ISS sequence or structural similarity

Catalysis of the reaction: L-ornithine + H+ = CO2 + putrescine.

Genes annotated directly (2):
- AZIN1 (antizyme inhibitor 1): enables, IBA
- ODC (ornithine decarboxylase): enables, IEA; IBA; ISS

Identifier: GO:0004586
Parent terms: is a carboxy-lyase activity
